Actinoplanes sp. N902-109: curated Gene Ontology annotations
Source: UniProt-GOA
Evidence codes: EXP inferred from experiment

adenosyl-fluoride synthase activity (molecular function, GO:0033846)
- flA3 (Fluorinase): enables, EXP PMID:24449539
